# chloramphenicol

Organism: Homo sapiens
Source: DSigDB
Evidence: approved drug, PubChem bioassay activity

Targets (2):
- ALDH1A1 (aldehyde dehydrogenase 1 family member A1): Potency 14.1254 uM
- TDP1 (tyrosyl-DNA phosphodiesterase 1): Potency 5.8048 uM; Potency 6.5131 uM; Potency 7.4993 uM; Potency 10.5931 uM
